Gene list: fgfr2
Organism: Homo sapiens
Source: Harmonizome dataset GeneRIF Biological Term Annotations
Set type: biological term
Association: gene-biological term associations from literature-supported statements describing functions of genes
Measurement: association by literature curation
fibroblast growth factor receptor 2. The protein encoded by this gene is a member of the fibroblast growth factor receptor family, where amino acid sequence is highly conserved between members and throughout evolution. FGFR family members differ from one another in their ligand affinities and tissue distribution. A full-length representative protein consists of an extracellular region, composed of three immunoglobulin-like domains, a single hydrophobic membrane-spanning segment and a cytoplasmic tyrosine kinase domain. The extracellular portion of the protein interacts with fibroblast growth factors, setting in motion a cascade of downstream signals, ultimately influencing mitogenesis and differentiation. This particular family member is a high-affinity receptor for acidic, basic and/or keratinocyte growth factor, depending on the isoform. Mutations in this gene are associated with Crouzon syndrome, Pfeiffer syndrome, Craniosynostosis, Apert syndrome, Jackson-Weiss syndrome, Beare-Stevenson cutis gyrata syndrome, Saethre-Chotzen syndrome, and syndromic craniosynostosis. Multiple alternatively spliced transcript variants encoding different isoforms have been noted for this gene. [provided by RefSeq, Jan 2009] (NCBI Entrez Gene Database, 2263)

Genes (59):
- PGR (progesterone receptor)
- PTEN (phosphatase and tensin homolog)
- FGF2 (fibroblast growth factor 2)
- KRAS (KRas proto-oncogene, GTPase)
- CBL (Cbl proto-oncogene)
- PLCG1 (phospholipase C gamma 1)
- PTPN11 (protein tyrosine phosphatase non-receptor type 11)
- FN1 (fibronectin 1)
- FLT1 (fms related receptor tyrosine kinase 1)
- FYN (FYN proto-oncogene, Src family tyrosine kinase)
- PTK2 (protein tyrosine kinase 2)
- TGFB1 (transforming growth factor beta 1)
- FGF8 (fibroblast growth factor 8)
- ERCC1 (ERCC excision repair 1, endonuclease non-catalytic subunit)
- BMP7 (bone morphogenetic protein 7)
- TP53 (tumor protein p53)
- FGFR3 (fibroblast growth factor receptor 3)
- VTCN1 (V-set domain containing T cell activation inhibitor 1)
- TWIST1 (twist family bHLH transcription factor 1)
- FGFR4 (fibroblast growth factor receptor 4)
- BRCA2 (BRCA2 DNA repair associated)
- MAP3K1 (mitogen-activated protein kinase kinase kinase 1)
- MET (MET proto-oncogene, receptor tyrosine kinase)
- FGFR1 (fibroblast growth factor receptor 1)
- NFKB1 (nuclear factor kappa B subunit 1)
- ESRP1 (epithelial splicing regulatory protein 1)
- ERBB2 (erb-b2 receptor tyrosine kinase 2)
- FASTK (Fas activated serine/threonine kinase)
- SHC1 (SHC adaptor protein 1)
- ITGA5 (integrin subunit alpha 5)
- HNRNPAB (heterogeneous nuclear ribonucleoprotein A/B)
- PIK3CA (phosphatidylinositol-4,5-bisphosphate 3-kinase catalytic subunit alpha)
- CTNNB1 (catenin beta 1)
- LYN (LYN proto-oncogene, Src family tyrosine kinase)
- LDB1 (LIM domain binding 1)
- PIK3CG (phosphatidylinositol-4,5-bisphosphate 3-kinase catalytic subunit gamma)
- STAT5A (signal transducer and activator of transcription 5A)
- PDGFRA (platelet derived growth factor receptor alpha)
- AKT1 (AKT serine/threonine kinase 1)
- FGFR2 (fibroblast growth factor receptor 2)
- C1GALT1 (core 1 synthase, glycoprotein-N-acetylgalactosamine 3-beta-galactosyltransferase 1)
- PDGFA (platelet derived growth factor subunit A)
- KDR (kinase insert domain receptor)
- LMO4 (LIM domain only 4)
- GRB2 (growth factor receptor bound protein 2)
- TP63 (tumor protein p63)
- FGF1 (fibroblast growth factor 1)
- RUNX2 (RUNX family transcription factor 2)
- EGFR (epidermal growth factor receptor)
- TNKS (tankyrase)
- FRS2 (fibroblast growth factor receptor substrate 2)
- ERBB3 (erb-b2 receptor tyrosine kinase 3)
- PDGFRB (platelet derived growth factor receptor beta)
- VEGFA (vascular endothelial growth factor A)
- BRCA1 (BRCA1 DNA repair associated)
- FGF10 (fibroblast growth factor 10)
- MAGEA3 (MAGE family member A3)
- ESRP2 (epithelial splicing regulatory protein 2)
- ANGPTL4 (angiopoietin like 4)
